GOBP_RESPONSE_TO_HEPARIN
Homo sapiens, MSigDB 2026.2.Hs, GO biological process

response to heparin

Exact source: GO:0071503

Members (5):
- SOX9 (SRY-box transcription factor 9)
- SLIT2 (slit guidance ligand 2)
- EGR1 (early growth response 1)
- GPIHBP1 (glycosylphosphatidylinositol anchored high density lipoprotein binding protein 1)
- CDH1 (cadherin 1)
